Organism: Homo sapiens
Source: Probes & Drugs

Targets (26):
- ALDH1A1 (aldehyde dehydrogenase 1 family member A1): biochemical pActivity 4.75
- APEX1 (apurinic/apyrimidinic endodeoxyribonuclease 1): biochemical pActivity 4.68
- BLM (BLM RecQ like helicase): biochemical pActivity 4.65
- CHRM1 (cholinergic receptor muscarinic 1): biochemical pActivity 5.35
- CYP3A4 (cytochrome P450 family 3 subfamily A member 4): biochemical pActivity 7.2
- FFP: biochemical pActivity 4.47
- GLA (galactosidase alpha): biochemical pActivity 4.95
- GMNN (geminin DNA replication inhibitor): biochemical pActivity 4.45
- HPGD (15-hydroxyprostaglandin dehydrogenase): biochemical pActivity 4.68
- HSD17B10 (hydroxysteroid 17-beta dehydrogenase 10): biochemical pActivity 4.7
- IMPA1 (inositol monophosphatase 1): biochemical pActivity 4.95
- KDM4E (lysine demethylase 4E): biochemical pActivity 4.55
- KMT2A (lysine methyltransferase 2A): biochemical pActivity 4.55
- MAPK1 (mitogen-activated protein kinase 1): biochemical pActivity 4.9
- MAPT (microtubule associated protein tau): biochemical pActivity 4.9
- MEN1 (menin 1): biochemical pActivity 4.97
- NFKB1 (nuclear factor kappa B subunit 1): biochemical pActivity 5.95
- NFO: biochemical pActivity 4.65
- PHKA2 (phosphorylase kinase regulatory subunit alpha 2): biochemical pActivity 4.7
- PKM (pyruvate kinase M1/2): biochemical pActivity 4.8
- PMP22 (peripheral myelin protein 22): biochemical pActivity 4.12
- POLB (DNA polymerase beta): biochemical pActivity 5.85
- RECQL (RecQ like helicase): biochemical pActivity 4.72
- SMN1 (survival of motor neuron 1, telomeric): biochemical pActivity 4.75
- THRB (thyroid hormone receptor beta): biochemical pActivity 4.47
- USP2 (ubiquitin specific peptidase 2): biochemical pActivity 4.72

Compound: Ro 90-7501
